Nuclear Events (kinase and transcription factor activation)
Homo sapiens, miEAA, miRPathDB Reactome mature

microRNAs (21):
hsa-miR-7973, hsa-miR-9-3p, hsa-miR-106a-5p, hsa-miR-125a-5p, hsa-miR-632, hsa-miR-371b-3p, hsa-miR-6822-5p, hsa-miR-579-3p, hsa-miR-1178-3p, hsa-miR-499a-3p, hsa-miR-4288, hsa-miR-6750-5p, hsa-miR-3977, hsa-miR-668-3p, hsa-miR-584-5p, hsa-miR-550a-3p, hsa-miR-664b-3p, hsa-miR-3157-3p, hsa-miR-185-5p, hsa-miR-5696, hsa-miR-125b-5p
